actin filament reorganization involved in cell cycle (GO:0030037)
Homo sapiens, miEAA, GO Annotations indirect mature

microRNAs (8):
hsa-miR-18a-3p, hsa-miR-3157-3p, hsa-miR-4267, hsa-miR-4323, hsa-miR-484, hsa-miR-6886-3p, hsa-miR-874-3p, hsa-miR-938
